GO term: dihydrolipoyl dehydrogenase (NADH) activity
Species: Caenorhabditis elegans
Database: Gene Ontology annotations
Description: Catalysis of the reaction: N(6)-[(R)-dihydrolipoyl]-L-lysyl-[protein] + NAD+ = N(6)-[(R)-lipoyl]-L-lysyl-[protein] + NADH + H+.
Identifier: GO:0004148
Parent terms: is a oxidoreductase activity, acting on a sulfur group of donors, NAD(P) as acceptor
Aspect: molecular function
Evidence codes: IBA biological aspect of ancestor; IEA electronic annotation

Genes annotated directly (1):
- dld-1 (Dihydrolipoyl dehydrogenase, mitochondrial): enables, IEA; IBA
